Organism: Mus musculus
Source: miEAA, miRWalk Pathways mature

microRNAs (1):
- mmu-miR-124-3p

microRNA set: WP1250 Arachidonate Epoxygenase Epoxide Hydrolase
